Guide to Pharmacology Chemical Ligands of Receptors
Organism: Homo sapiens
Source: Harmonizome
Chemical ligand-receptor interactions curated by experts

DRD2, DRD3 (trans flupenthixol)
HRH3, HRH4 ([3H](R)-α-methylhistamine)
SSTR2, SSTR5 ([125I]Tyr3 SMS 201-995)
CHRNA3 (α-conotoxin AuIB)
HCAR3 (4-(n-propyl)amino-3-nitrobenzoic acid)
GRPR, NMBR (gastrin releasing peptide (14-27) (human))
OPRL1 (peptide III-BTD)
P2RY1 (dATPαS)
ADRA2A, ADRA2B, ADRA2C ([3H]MK-912)
S1PR4 (phytosphingosine 1-phosphate; A phosphosphingolipid that is phytosphingosine bearing a phospho group at position 1. (Chemical Entities of Biological Interest Ontology, CHEBI_46970))
CRHR1, CRHR2 (α-helical CRF)
PTAFR (7α-OAc-ginkgolide B)
PLG ((8S 11R)-N-[(4-carbamimidoylphenyl)methyl]-10-oxo-11-phenylmethanesulfonamido-3 4 5 9 14 15 16-heptaazatetracyclo[16.3.1.1.1]tetracosa-1(21) 4 6(24) 13(23) 14 18(22) 19-heptaene-8-carboxamide)
PTAFR (7α-OCOCH2Ph-ginkgolide B)
FDFT1 ((2-{4-[(E)-2-phenylethenyl]phenoxy}ethyl)(2-phenylpropyl)amine)
HMGCR ((3R 5R)-7-(5-{[(4-cyanophenyl)methyl]carbamoyl}-3-(4-fluorophenyl)-4-phenyl-1-(propan-2-yl)-1H-pyrrol-2-yl)-3 5-dihydroxyheptanoate)
PTGER2, PTGER3, PTGER4 (16 16-dimethyl-PGE2)
FDFT1 (benzyl(2-{4-[(E)-2-phenylethenyl]phenoxy}ethyl)amine)
NT5E (αβ-methyleneADP)
GNRHR ([125I][des-Gly10 D-Ala6]GnRH N-ethylamide)
PTGIR (BMY 45778; A bisoxazole that has formula C26H18N2O5. (Chemical Entities of Biological Interest Ontology, CHEBI_51544))
AVPR2 ([125I]d(CH2)5[D-Tyr(Et)2 Ile4 Tyr-NH29]AVP)
KCNA1, KCNA2, KCNA6 (α-dendrotoxin)
BDKRB1 (D-Lys0-[des-Arg10]kallidin)
FPR2 (FPRL1-inhibitor protein)
NR1H2, NR1H3 (acetyl-podocarpic dimer)
PTAFR (7α-NHMe-ginkgolide B)
F9 (2-[(2-carbamimidoyl-1-benzothiophen-4-yl)oxy]-2-phenylethyl N-(2-{[(2-methylpropyl)amino]methyl}phenyl)carbamate)
KCNB1 (jingzhaotoxin-III)
SCN1A, SCN2A, SCN3A, SCN4A, SCN5A, SCN8A (Bc-III)
